Organism: Mus musculus
Source: Gene Ontology annotations
Aspect: molecular function
Evidence codes: IDA direct assay; IEA electronic annotation; IMP mutant phenotype; ISO sequence orthology; ISS sequence or structural similarity

Genes annotated directly (9):
- Lrrc8a (leucine rich repeat containing 8A VRAC subunit A): contributes to, IEA; ISO
- Slc26a7 (solute carrier family 26, member 7): enables, IMP PMID:15591059
- Mcoln1 (mucolipin 1): enables, IDA (has input magnesium(2+)) PMID:17989217
- Panx1 (pannexin 1): enables, IDA PMID:22311122
- Gabrb1 (gamma-aminobutyric acid type A receptor subunit beta 1): enables, ISO; IEA
- Mcoln3 (mucolipin 3): enables, IDA (has input magnesium(2+)) PMID:17989217
- Vdac1: enables, ISO
- Slc1a1 (solute carrier family 1 (neuronal/epithelial high affinity glutamate transporter, system Xag), member 1): enables, IDA (occurs in plasma membrane) PMID:15471567
- Aqp6 (aquaporin 6): enables, ISS; ISO

Further genes annotated to more specific terms (96):
Ano1, Ano10, Ano2, Ano4, Ano5, Ano6, Ano7, Ano8, Ano9, Apol10a, Apol10b, Apol11a, Apol11b, Apol7a, Apol7b, Apol7c, Apol7e, Apol8, Apol9a, Apol9b, Best1, Best2, Best3, Bsnd, Cftr,
Chgb, Chrm5, Clca1, Clca2, Clca3a1, Clca3a2, Clca3b, Clca4a, Clca4b, Clcc1, Clcn1, Clcn2, Clcn3, Clcn4, Clcn5, Clcn6, Clcn7, Clcnka, Clcnkb, Clic1, Clic3, Clic4, Clic5, Clic6, Gabra1,
Gabra2, Gabra3, Gabra5, Gabra6, Gabrb2, Gabrb3, Gabrd, Gabre, Gabrg2, Gabrg3, Gabrp, Gabrq, Gabrr1, Gabrr2, Gabrr3, Glra1, Glra2, Glra3, Glra4, Glrb, Gphr, Lrrc8b, Lrrc8c, Lrrc8d, Lrrc8e,
Mfsd8, Nmur2, Oca2, P2rx5, Pacc1, Slc17a3, Slc17a6, Slc17a7, Slc17a8, Slc1a4, Slc1a7, Slc26a11, Slc26a8, Slc26a9, Tmc4, Tmem87a, Ttyh1, Ttyh2, Ttyh3, Vdac2, Vdac3

GO term: monoatomic anion channel activity
Enables the energy-independent facilitated diffusion of a monoatomic anion through a transmembrane aqueous pore or channel.
Identifier: GO:0005253
Parent terms: is a monoatomic ion channel activity; is a monoatomic anion transmembrane transporter activity
Child terms with annotated genes: volume-sensitive anion channel activity (9); chloride channel activity (89); voltage-gated monoatomic anion channel activity (17); fluoride channel activity (1); ligand-gated monoatomic anion channel activity (52)
